Organism: Homo sapiens
Source: Rat Genome Database disease ontology annotations
Evidence codes: EXP inferred from experiment; IAGP association of genotype and phenotype; IEA electronic annotation; IEP expression pattern; ISO sequence orthology

Genes annotated directly (245):
- SUCLA2: IAGP from ClinVar PMID:25741868
- NPC1: IAGP from ClinVar PMID:10521290
- STK11: IAGP from ClinVar PMID:25741868
- USP9X: IAGP from ClinVar PMID:28492532
- COL3A1: IAGP from ClinVar PMID:17576681; IAGP from ClinVar PMID:25741868
- HLA-DPB1: EXP from CTD PMID:14975599
- BRIP1: IAGP from ClinVar PMID:28492532
- TPP1 (tripeptidyl peptidase 1): IAGP from ClinVar PMID:28492532
- FBN1: IAGP from ClinVar PMID:15062093; IAGP from ClinVar PMID:24033266; IAGP from ClinVar PMID:25741868
- FAR1: IAGP from ClinVar PMID:25741868
- TBX1: IAGP from ClinVar PMID:28492532
- ACADSB: IAGP from ClinVar PMID:28492532
- MAPT (microtubule associated protein tau): EXP from CTD PMID:12368474; IAGP from ClinVar; IAGP from ClinVar PMID:10202939; 1 more
- IGF1: EXP from CTD PMID:34632857
- DST: IAGP from ClinVar PMID:25741868
- WWOX: IAGP from ClinVar PMID:28492532
- ARSA: IAGP from ClinVar PMID:11777924
- MT-TL1: IAGP from ClinVar PMID:10799437
- DMD: IAGP from ClinVar PMID:28492532
- ELP1: IAGP from ClinVar PMID:28492532
- KDM5C: IAGP from ClinVar; IAGP from ClinVar PMID:28492532
- SLC19A2: IAGP from ClinVar PMID:25741868
- COL4A1: IAGP from ClinVar PMID:23225343
- NQO2: EXP from CTD PMID:20861374
- IFT74: IAGP from ClinVar PMID:25741868
- KCNQ1: IAGP from ClinVar PMID:15466642
- SCNN1B: IAGP from ClinVar PMID:25741868
- POLG: IAGP from ClinVar PMID:25741868
- ATP7B: IAGP from ClinVar PMID:18373411
- EARS2: IAGP from ClinVar PMID:22492562
- PSEN2: IAGP from ClinVar; IAGP from ClinVar PMID:28492532
- NPY: EXP from CTD PMID:2611661
- ACE: IEA from GAD PMID:15118671; ISO PMID:21864581
- KIT: IAGP from ClinVar PMID:25741868
- BLM: IAGP from ClinVar PMID:25741868
- RYR1: IAGP from ClinVar PMID:11873057; IAGP from ClinVar PMID:25741868
- SLC17A7: EXP from CTD PMID:21295146
- NOTCH3 (notch receptor 3): IAGP from ClinVar PMID:11102981; IAGP from ClinVar PMID:24086431; IAGP from ClinVar PMID:26467025
- HRH3: EXP from CTD PMID:16488453
- ADRA1A: ISO PMID:20974230
- COL12A1: IAGP from ClinVar PMID:25741868
- PIK3CD: IAGP from ClinVar PMID:25741868; IAGP from ClinVar PMID:28492532
- NDUFAF7: IAGP from ClinVar PMID:25741868
- DNMT3A: IAGP from ClinVar PMID:28492532
- PITRM1: IAGP from ClinVar PMID:25741868
- ABCA4: IAGP from ClinVar PMID:10413692
- LYN: IAGP from ClinVar PMID:28492532
- MT-ATP6: IAGP from ClinVar; IAGP from ClinVar PMID:25741868
- TCF12: IAGP from ClinVar PMID:23354436
- CACNA1H: IAGP from ClinVar PMID:25741868
- LRSAM1: IAGP from ClinVar PMID:25741868
- PIK3R2: IAGP from ClinVar PMID:28492532
- HTR7: EXP from CTD PMID:21859099
- KBTBD13: IAGP from ClinVar PMID:28492532
- BRAT1: IAGP from ClinVar PMID:22279524
- MAX (MYC associated transcriptional regulator X): IAGP from ClinVar PMID:25741868
- NRXN1: IAGP from ClinVar PMID:25741868
- KCNA2: IAGP from ClinVar PMID:28492532
- PHIP: IAGP from ClinVar PMID:16199547
- WAC: IAGP from ClinVar PMID:25741868
- PRL: EXP from CTD PMID:36100143
- CLCN4: IAGP from ClinVar PMID:25741868
- DSG2: IAGP from ClinVar PMID:23861362
- SCN4A: IAGP from ClinVar PMID:1310898
- APOE: IAGP PMID:11714102; ISO PMID:8584214
- MT-TH: IAGP from ClinVar PMID:31965079
- AGRN: IAGP from ClinVar PMID:28492532
- VEGFA: EXP from CTD PMID:20801723
- SHANK3: IAGP from ClinVar PMID:25741868
- NLRP3: IAGP from ClinVar PMID:11687797
- SLC6A3: EXP from CTD PMID:17992686
- SCN8A (sodium voltage-gated channel alpha subunit 8): IAGP from ClinVar PMID:25741868
- TCAP: IAGP from ClinVar PMID:23861362
- HGSNAT: IAGP from ClinVar PMID:25741868
- CX3CR1: ISO PMID:23855980
- MDK: EXP from CTD PMID:19217924
- SYN1: IAGP from ClinVar PMID:25741868
- MT-CO1: IAGP from ClinVar PMID:15647368
- PTEN: IAGP from ClinVar PMID:25741868
- LZTS1: IAGP from ClinVar PMID:28492532
- PLEC: IAGP from ClinVar PMID:25741868
- MT-TE: IAGP from ClinVar PMID:28027978
- SPOP: IAGP from ClinVar PMID:25741868
- IGHMBP2: IAGP from ClinVar PMID:28492532
- CDH1: IAGP from ClinVar PMID:25741868
- SLC39A13: IAGP from ClinVar PMID:28492532
- ATL1: IAGP from ClinVar PMID:21336785
- GFER: IAGP from ClinVar PMID:25741868
- CUBN: IAGP from ClinVar PMID:25741868
- SPG7: IAGP from ClinVar; IAGP from ClinVar PMID:16534102; IAGP from ClinVar PMID:21623769
- ITGAM: IAGP from ClinVar PMID:25741868
- MAGI2: EXP from CTD PMID:25653350
- ERBIN: IAGP from ClinVar PMID:28492532
- DRP2: IAGP from ClinVar PMID:25741868
- OPA3: IAGP from ClinVar PMID:25741868
- NTF4 (neurotrophin 4): ISO PMID:10869436
- ZBTB20: IAGP from ClinVar PMID:25741868
- MIF: EXP from CTD PMID:20177408
- ALDH18A1: IAGP from ClinVar PMID:28492532
- GIT1: EXP from CTD PMID:21499268
- BRAF: IAGP from ClinVar PMID:16439621
- CLN8: IAGP from ClinVar PMID:28492532
- CORO1A: IAGP from ClinVar PMID:28492532
- ARHGEF9: IAGP from ClinVar PMID:28492532
- FLNA: IAGP from ClinVar PMID:25741868
- EMC1: IAGP from ClinVar PMID:25741868
- DGUOK (deoxyguanosine kinase): IAGP from ClinVar PMID:25741868
- SCN2A: IAGP from ClinVar PMID:25741868
- COL1A1: IAGP from ClinVar PMID:16786509
- CHRNA7: EXP from CTD PMID:18848931
- NSF: ISO PMID:16039622
- PLCG1: treatment, ISO PMID:32157827
- IL23R: IAGP from ClinVar PMID:28492532
- CHEK2: IAGP from ClinVar PMID:10617473
- NTRK1: IAGP from ClinVar PMID:25741868
- SUCLG2: IAGP from ClinVar PMID:28492532
- APC: IAGP from ClinVar PMID:25741868
- MT-RNR2: IAGP from ClinVar PMID:25741868
- YARS2: IAGP from ClinVar PMID:25741868
- CHD1: EXP from CTD PMID:30728766
- DSP: IAGP from ClinVar PMID:25741868
- MT-RNR1: IAGP from ClinVar PMID:24033266; IAGP from ClinVar PMID:25741868
- ACADS: IAGP from ClinVar PMID:19800078; IAGP from ClinVar PMID:25741868
- CLCN1: IAGP from ClinVar PMID:10737121
- PRKN: EXP from CTD PMID:12915482
- RYR2: IAGP from ClinVar PMID:23861362
- MRPL3: IAGP from ClinVar PMID:28492532
- LNPEP: EXP from CTD PMID:11730987
- IGF2: EXP from CTD PMID:21270887 | treatment, ISO PMID:24012657
- MAPK3: treatment, ISO PMID:26822402; ISO PMID:29157831
- AVP (arginine vasopressin): EXP from CTD PMID:11553362
- CHRM1: EXP from CTD PMID:21682298; ISO PMID:12483218
- GJB2: IAGP from ClinVar PMID:10376574; IAGP from ClinVar PMID:10508996
- MYORG: IAGP from ClinVar PMID:25741868
- MED12: IAGP from ClinVar PMID:28492532
- CD40LG: IAGP from ClinVar PMID:10366125
- CDH23: IAGP from ClinVar PMID:28492532
- FBN2: IAGP from ClinVar PMID:24033266; IAGP from ClinVar PMID:25741868; IAGP from ClinVar PMID:28492532
- DNMT1: IAGP from ClinVar PMID:28492532
- PNPT1: IAGP from ClinVar PMID:24088041
- SLC6A4 (solute carrier family 6 member 4): EXP from CTD PMID:18661256
- PSEN1: EXP from CTD PMID:25213453; IAGP from ClinVar; IAGP from ClinVar PMID:16752394
- DSCAML1: IAGP from ClinVar PMID:28492532
- AKT1: treatment, ISO PMID:29157831
- MT-TV: IAGP from ClinVar PMID:31965079
- ATP2A1: IAGP from ClinVar PMID:28492532
- ELN: IAGP from ClinVar PMID:10942104
- VCP: IAGP from ClinVar PMID:15034582
- CACNA1D: ISO PMID:12591156
- MSH3: IAGP from ClinVar PMID:25741868
- SLC2A10: IAGP from ClinVar PMID:17935213
- KL: EXP from CTD PMID:25309793
- CLPB: IAGP from ClinVar PMID:25597511
- SMARCAL1: IAGP from ClinVar PMID:25741868
- NGLY1: IAGP from ClinVar PMID:28492532
- COL5A1: IAGP from ClinVar PMID:25741868; IAGP from ClinVar PMID:28492532
- MPO: IAGP from ClinVar PMID:15108282
- BCL2: EXP from CTD PMID:17967740
- IL1B: EXP from CTD PMID:21290410
- CPE (carboxypeptidase E): ISO PMID:18570185
- GABRA5: EXP from CTD PMID:20180861
- APOC1: IAGP PMID:11714102
- NCAM1: treatment, ISO PMID:16207289
- CREB1: ISO PMID:14670355; ISO PMID:34427953 | treatment, ISO PMID:16598705; ISO PMID:26822402; ISO PMID:29157831; 1 more
- TYROBP: IAGP from ClinVar PMID:17576681
- CPT2: IAGP from ClinVar PMID:10090476
- KCNQ3: IAGP from ClinVar PMID:28492532
- NOS1: ISO PMID:17549628
- HDAC2: treatment, ISO PMID:22388814
- RPGRIP1L: IAGP from ClinVar PMID:28492532
- ANAPC2: ISO PMID:21191042
- CDK13: IAGP from ClinVar PMID:25741868
- RFX7: IAGP from ClinVar PMID:25741868
- MFN2: IAGP from ClinVar PMID:28492532
- BRCA2: IAGP from ClinVar PMID:10882858
- TPH2: IAGP PMID:26013962
- SIGMAR1: EXP from CTD PMID:15451042
- CSGALNACT1: IAGP from ClinVar PMID:28492532
- UBE3A: IAGP from ClinVar PMID:11748306
- ADK: ISO PMID:22521820
- CCDC78: IAGP from ClinVar PMID:28492532
- TTC21B: IAGP from ClinVar PMID:21258341
- COMT: EXP from CTD PMID:28195063
- AGAP2: ISO PMID:21632930
- ASAH1: IAGP from ClinVar PMID:25741868
- NUS1: IAGP from ClinVar PMID:25741868
- CRAT: IAGP from ClinVar PMID:28492532
- SYP: EXP from CTD PMID:21295146
- POLD1 (DNA polymerase delta 1, catalytic subunit): IAGP from ClinVar PMID:25741868
- TMEM126B: IAGP from ClinVar PMID:25741868
- NEXMIF: IAGP from ClinVar PMID:28492532
- COASY: IAGP from ClinVar PMID:25741868
- NR3C1: treatment, ISO PMID:23159706
- EGR1: treatment, ISO PMID:22192600
- PLEKHG5: IAGP from ClinVar PMID:28492532
- ACHE: EXP from CTD PMID:18599028
- STAT3: EXP from CTD PMID:17928813
- HTR6: EXP from CTD PMID:19733250
- CNR1: EXP from CTD PMID:29294249
- AKAP5: EXP from CTD PMID:18711127
- BDNF: IEP PMID:30277635; ISO PMID:34427953 | treatment, ISO PMID:26822402; ISO PMID:29157831; ISO PMID:29704550; 1 more
- MYO18B: IAGP from ClinVar PMID:28492532
- CACNA1A: IAGP from ClinVar; IAGP from ClinVar PMID:25741868
- ACTA2: IAGP from ClinVar PMID:25741868
- SPHK2: EXP from CTD PMID:24859201
- CALY: EXP from CTD PMID:30753204
- SOS2: IAGP from ClinVar PMID:28492532
- HIF1A: treatment, ISO PMID:22547371
- B4GALT7: IAGP from ClinVar PMID:28492532
- PYCR1: IAGP from ClinVar PMID:25741868
- TLK2: IAGP from ClinVar PMID:28492532
- SLC6A1 (solute carrier family 6 member 1): IAGP from ClinVar; IAGP from ClinVar PMID:25741868; IAGP from ClinVar PMID:25865495; 1 more
- CHD2: IAGP from ClinVar; IAGP from ClinVar PMID:25741868
- PRDM16: IAGP from ClinVar PMID:24033266
- SPG11: IAGP from ClinVar PMID:25741868
- TRPV4 (transient receptor potential cation channel subfamily V member 4): IAGP from ClinVar PMID:15152081
- SCN11A: IAGP from ClinVar PMID:25741868; IAGP from ClinVar PMID:28492532
- PNOC: EXP from CTD PMID:10401555
- GGCX: IAGP from ClinVar PMID:18800149
- FKRP: IAGP from ClinVar PMID:25741868; IAGP from ClinVar PMID:28492532
- APP: EXP from CTD PMID:15364477; IAGP from ClinVar; IAGP from ClinVar PMID:11528419; 1 more
- TH: ISO PMID:16039622
- ACP5: IAGP from ClinVar PMID:28492532
- SLC17A6 (solute carrier family 17 member 6): EXP from CTD PMID:21295146
- NOTCH1: IAGP from ClinVar PMID:18593716; IAGP from ClinVar PMID:28492532
- NTRK2: treatment, ISO PMID:32157827
- REL: EXP from CTD PMID:20477932
- ABCB4: IAGP from ClinVar PMID:17726488
- HTR1A: EXP from CTD PMID:12591222 | treatment, ISO PMID:25817367
- HTR2A: EXP from CTD PMID:29294249
- GRPR: EXP from CTD PMID:17097693
- COL9A1: IAGP from ClinVar PMID:28492532
- MAPK1 (mitogen-activated protein kinase 1): treatment, ISO PMID:26822402; ISO PMID:29157831
- DRD2: EXP from CTD PMID:21592505
- ABL1: treatment, ISO PMID:18559370
- NADK2: IAGP from ClinVar PMID:28492532
- DLAT: IAGP from ClinVar PMID:28492532
- INS: EXP from CTD PMID:9264093
- PACS1: IAGP from ClinVar PMID:28492532
- TSC2: IAGP from ClinVar PMID:22903760; IAGP from ClinVar PMID:25741868
- NSD2: IAGP from ClinVar PMID:25741868
- POLE: IAGP from ClinVar PMID:25741868; IAGP from ClinVar PMID:28492532
- MYLK: IAGP from ClinVar PMID:25741868
- SPTAN1: IAGP from ClinVar; IAGP from ClinVar PMID:28492532
- CHRNB2: IAGP from ClinVar PMID:26467025

Genes annotated directly: IAGP from ClinVar (29):
- ANK3 (ankyrin 3)
- AP1S2 (adaptor related protein complex 1 subunit sigma 2)
- ASH1L (ASH1 like histone lysine methyltransferase)
- ATP2B1 (ATPase plasma membrane Ca2+ transporting 1)
- CASK (calcium/calmodulin dependent serine protein kinase)
- CSNK2B (casein kinase 2 beta)
- DEAF1 (DEAF1 transcription factor)
- GALNT2 (polypeptide N-acetylgalactosaminyltransferase 2)
- GFAP (glial fibrillary acidic protein)
- GRN (granulin precursor)
- HNRNPU (heterogeneous nuclear ribonucleoprotein U)
- HSPB1 (heat shock protein family B (small) member 1)
- LRPPRC (leucine rich pentatricopeptide repeat containing)
- LTBP4 (latent transforming growth factor beta binding protein 4)
- MATR3 (matrin 3)
- MFN1 (mitofusin 1)
- MTO1 (mitochondrial tRNA translation optimization 1)
- NFASC (neurofascin)
- PNPLA3 (patatin like domain 3, 1-acylglycerol-3-phosphate O-acyltransferase)
- POMT2 (protein O-mannosyltransferase 2)
- PTRH2 (peptidyl-tRNA hydrolase 2)
- SCAF1 (SR-related CTD associated factor 1)
- SIRT5 (sirtuin 5)
- STAG1 (STAG1 cohesin complex component)
- TANC2 (tetratricopeptide repeat, ankyrin repeat and coiled-coil containing 2)
- TCF4 (transcription factor 4)
- WASF1 (WASP family member 1)
- WDR81 (WD repeat domain 81)
- ZNF469 (zinc finger protein 469)

Further genes annotated to more specific terms (20):
ARC GNAI1 CARTPT IL2 PPARGC1A DRD3 BCHE IL6 NGF PTGS2 POMC TAC1 CSF2 IL1A GNAI3 GRP GJA1 PDYN TRH PREP

Disease: Memory Disorders
Disturbances in registering an impression, in the retention of an acquired impression, or in the recall of an impression. Memory impairments are associated with DEMENTIA; CRANIOCEREBRAL TRAUMA; ENCEPHALITIS; ALCOHOLISM (see also ALCOHOL AMNESTIC DISORDER); SCHIZOPHRENIA; and other conditions.
Identifier: DOID:9008023
Synonyms: Age-Related Memory Disorder; Age Related Memory Disorders; Cognitive Retention Disorder; Cognitive Retention Disorders; Memory Deficit; Memory Deficits
Parent terms: is a Neurobehavioral Manifestations
Child terms with annotated genes: amnestic disorder (27); Wernicke-Korsakoff syndrome (2)
